Organism: Homo sapiens
Source: Alliance of Genome Resources disease annotations
Evidence codes: IAGP association of genotype and phenotype

Associated genes (1):
- DICER1 (dicer 1, ribonuclease III): implicated, IAGP

Disease: DICER1 syndrome
A syndrome that is characterized by an increased risk of developing pleuropulmonary blastoma, multinodular goiter, ovarian Sertoli-Leydig cell tumors, and/or other types of tumors, and that has material basis in heterozygous mutation in the DICER1 gene on chromosome 14q32. Mutations of the gene encoding the endoribonuclease, Dicer, disrupts the biogenesis and processing of miRNAs with subsequent disruption in control of gene expression.
Identifier: DOID:0081063
Synonyms: Pleuro-pulmonary blastoma familial tumor susceptibility; Pleuro-pulmonary blastoma familial tumor susceptibility syndrome; Pleuropulmonary blastoma familial tumor susceptibility syndrome; PPB familial tumor susceptibility syndrome
Parent terms: is a autosomal dominant disease; is a syndrome; is a pulmonary blastoma
